cell differentiation in spinal cord
Drosophila melanogaster, Gene Ontology annotations

The process in which relatively unspecialized cells acquire specialized structural and/or functional features that characterize the cells of the spinal cord. Differentiation includes the processes involved in commitment of a cell to a specific fate.

Identifier: GO:0021515
Parent terms: is a cell differentiation; part of spinal cord development
Child terms with annotated genes: spinal cord motor neuron differentiation (1)
Aspect: biological process
Evidence codes: IEA electronic annotation

Genes annotated directly (1):
- Dbx (Dbx): involved in, IEA

Further genes annotated to more specific terms (1):
exex
